Organism: Homo sapiens
Source: ChEA3 tissue library, pancreas
Content: genes co-expressed with the factor in samples of this tissue

Co-expressed genes (300):
AL691477.1, SFSWAP, RBM25, LUC7L3, BOD1L1, RNPC3, BRD4, SRSF11, USP36, CDK11A, BAZ2B, ERICH1, RAB4B, GOLGA6L5P, GCC2, ANKRD11, SLTM, NKTR, YJU2B, WASH3P, AL354828.2, ANKRD36B, GOLGB1, FNBP4, OFD1,
TCF25, AC005086.2, CLASRP, DYNC2I1, ARID4A, CCDC191, FAM193A, ZFC3H1, MPHOSPH8, AC092933.4, CTB-159G17.3, AKAP9, WASH7P, AC093826.1, NECTIN4-AS1, BDP1, AL132640.1, CCDC146, HOOK2, EP400P1, CDK11B, RABL6, UPF3A, PNISR, PA2G4P4,
AC004953.1, MAP2K7, CC2D1A, ERCC5, PNN, SRRM1, RP11-616K22.1, CEP290, CFAP44, ANKRD36, PRPF38B, GOLGA8B, AKAP17A, MT-ATP8, ARID4B, RP11-1264N5.1, WFDC11, AC007326.1, PCNT, MTATP6P1, ANKS3, AL365202.1, ASCC2, MAB21L3, NSRP1,
GOLGA8A, AC006978.6, BPTF, SLFN12L, RP11-749H20.3, PRKRIP1, GOLGA4, CHKB, SYNE2, GAK, RABEP2, LUC7L, BCL3, RP11-536C10.3, ADAMTSL3, CTD-2583A14.11, PGM5P2, RP4-669P10.19, MT-ND4L, RPL7L1P12, NEIL1, AC131263.1, TBC1D17, MZF1, NBPF19,
CCDC57, AC073657.1, SELENOO, ZC3H13, TRIM22, ZBTB7A, PRRC2C, SPINK9, ECHDC2, AJM1, MT-ND6, SULT1A3, KCTD13, TRAPPC12, RP11-231C14.4, AGAP6, SPDYE10, PNKP, IDUA, FCRL5, AC009120.3, SNRNP70, RP11-83A24.1, AC073052.1, SIGIRR,
AP3D1, TMC4, RP11-526A4.1, SP140L, SZT2, FO538757.1, ARID5A, YPEL3, AKAP8L, ANKRD26, CCDC200, NEMF, EGFL8, STAG3L3, RPS2P44, NRDE2, RP5-1041C10.3, AC090154.1, CDC37, ATRX, WASH6P, ZRSR2P1, PHB1P19, PPP1R13B, ASPSCR1,
NPDC1, ITSN2, MIR1199, LRRFIP1P1, CCDC159, AC004824.1, AC004824.2, CWC25, GGA1, ING5, KMT2B, INO80B, USP42, AP000347.4, RAB11B, TRMT1, NCOR1, MNT, CCDC9, ZACN, CRACR2B, MYL5, NPIPB5, AC005077.8, MT-ND3,
ABCA7, ZNF513, CD163, HYAL4, RSF1, BICRA, TSHZ2, DENND6B, EFCAB3, WASHC1, WHAMM, SPPL2B, RBM41, FAM3A, NOXA1, ZNF316, COG7, CORO7, UBE2Q2P1, ANKRD12, KRT18P61, RPSAP36, SNX29P2, LLGL2, GTF2IRD2B,
SREK1, NBPF14, AP000347.2, AKAP13, CYP3A5, RP11-274B21.3, NPIPB3, ACIN1, LRP5L, RPL7P14, VPS9D1, SURF6, SGSM2, RP11-1212A22.4, STAG3L2, FRG1HP, AC009961.5, NUCLEOLINP1, LRRFIP1, ZSCAN30, CEACAM19, SPDYE4, AVIL, RP3-449O17.1, ANKDD1A,
KIF16B, CCDC66, MGRN1, GRIPAP1, PICK1, NPIPB15, PERM1, MLXIP, ZNF692, OR7E128P, TFEB, PHYKPL, CROCC, PHF1, AC003989.3, PROSER3, AGAP5, ACADVL, SCAPER, EHMT1, ANKRD13D, HSF4, IL3RA, ENOSF1, DUS1L,
SP100, ROCK1, FAM156B, TRIM52, CENPC, MAN2C1, MIB2, ANKRD20A1, RDH13, QTRT1, PLEKHA5, FAM229A, FTLP14, RING1, ZNF276, KIFC2, AC018442.1, ZNF814, AC159540.14, FAM193B, PIDD1, INTS11, RNF126, RP11-631M6.2, CIAO3,
UBALD1, SLC25A29, SHFL, RALGDS, SLC71A3P, C3orf62, CYP2C9, CDCA4P4, RP11-229P13.2, TBC1D8B, ZNF205, CTD-2179L22.1, RP11-454F8.2, HEXD, NSRP1P1, ZNF785, EEF1DP2, TPRXL, CRTC2, HSH2D, AC009060.1, NPIPA1, TSLIG3C, PHF14, FHIP2B

Transcription factor: SAFB2 (scaffold attachment factor B2)
